regulation of T cell anergy
Bos taurus, Gene Ontology annotations

Any process that modulates the frequency, rate, or extent of T cell anergy.

Identifier: GO:0002667
Synonyms: regulation of T lymphocyte anergy; regulation of T-cell anergy; regulation of T-lymphocyte anergy
Parent terms: is a regulation of T cell tolerance induction; is a regulation of lymphocyte anergy
Regulates: regulates T cell anergy
Aspect: biological process
Evidence codes: IEA electronic annotation

Genes annotated directly (2):
- PHLPP1 (PH domain and leucine rich repeat protein phosphatase 1): involved in, IEA
- FOXP3 (forkhead box P3): involved in, IEA
